# HOXA5 human tf ARCHS4 coexpression

Organism: Homo sapiens
Source: Enrichr library ARCHS4 TFs Coexp
Set type: genes whose expression correlates most with the named gene across public RNA-seq samples
Resource: http://amp.pharm.mssm.edu/archs4

Genes (299):
AC006509.7, AC008686.1, AC008914.1, AC009336.19, AC010468.1, AC017080.1, AC063976.7, AC073055.2, AC073465.3, ADAMTS18, AFMID, AL162151.3, AMMECR1L, ANGPT1, ANKRD13D, ANXA2R, APOBEC3D, ARHGEF26, ARID3A, ARL4AP1, ARMH1, ATF4, ATP8B4, BAHCC1, BAP1,
BCAS2P2, BCDIN3D, BCOR, BMI1, BPNT1, BRD2, BTBD7P1, CAT, CCBE1, CCNI2, CDC14A, CDC27P1, CDKN2A, CDT1, CEBPG, CEP43, CFAP251, CHMP1B, CHST5, CHTOP, CNNM2, CNR2, COMMD4, CPEB1, CSNK1E,
CTB-159G17.3, CTC-451P13.1, CTD-2302E22.1, CTD-2521M24.4, CTD-2666L21.3, CYTL1, DCUN1D3, DIPK1B, DMWD, DNASE1, DUSP1, DUSP10, DUT, EEF1G, EEF2, EMX2, ERG, ESS2, EYA1, FADS3, FAM184B, FAM30B, FAM89A, FBXL17, FLT3,
FOS, FOSB, FOXC1, FOXD2, FOXP1, GAPT, GBP1P1, GDPGP1, GFOD1, GIMAP2, GJD2, GLYATL1B, GOLGA8J, GPLD1, GPR152, GPR35, GPR85, GTF2IP13, H1-10, HES4, HMGN1P14, HMX1, HNRNPA1P40, HNRNPL, HOXA10,
HOXA11, HOXA3, HOXA4, HOXA6, HOXA7, HOXB2, HOXB3, HOXB5, HOXB6, HOXB8, HOXB9, HOXC4, HOXC6, HOXC9, HOXD10, HOXD11, HOXD13, HOXD9, HTATSF1P1, IER2, IL23R, IRF2BP1, IRS4, ISL2, JMJD8,
KLF6, KLHL15, KLLN, KRI1, KRTAP5-4, LIPH, LMOD3, LPIN3, LRRC75A, LRTM1, LTB4R, LYPD4, MACROH2A1, MARCKSL1P2, MAST4, MAZ, MBD3, MBTD1, ME2, MEMO1, MIX23, MIXL1, MMAB, MNX1, MSRB3,
MTATP6P2, MTCO1P22, MTCO2P22, MTCYBP18, MTCYBP19, MTCYBP7, MTHFD2P1, MTND2P16, MTND3P25, MTND4LP30, MTND4LP5, MTND4P24, MTND4P35, MTRNR2L5, MYO15B, NABP1, NEK8, NEUROD2, NKX2-4, NOG, NT5C3B, NTNG1, OR5P1P, P2RX1, P2RY12,
PCDHB1, PCNX2, PDZD7, PITX1, PLD5, POLR2J4, PPARA, PRDM13, RAC3, RAD52, RHOXF2B, RIC8B, RNF122, RNF40, RORC, RP11-108B14.4, RP11-1113L8.6, RP11-113I24.1, RP11-14C10.2, RP11-154D6.2, RP11-156G14.6, RP11-167N4.4, RP11-179A10.2, RP11-192C21.1, RP11-20O24.4,
RP11-214N15.5, RP11-218F4.2, RP11-24B13.2, RP11-269M20.1, RP11-290O12.1, RP11-324H7.1, RP11-350O14.18, RP11-352E6.2, RP11-354K4.1, RP11-358L22.2, RP11-373E16.1, RP11-392P7.1, RP11-399D15.1, RP11-420H19.3, RP11-452G18.2, RP11-473P24.2, RP11-478C6.4, RP11-484L7.1, RP11-628J14.1, RP11-694O4.1, RP11-93O17.2, RP13-93L13.2, RP3-455H14.1, RP3-499B10.3, RP4-569D19.5,
RP4-631H13.6, RP5-928E24.4, RP6-24A23.6, RPGRIP1, RPL12P13, RPL21P134, RPL23AP14, RPL23AP20, RPL23AP37, RPL23AP48, RPL23AP8, RPL23AP94, RPL29, RPL36AP43, RPL3P1, RPL3P13, RPL7AP33, RPL7P19, RPS18P12, RPS2, RPS28P7, RPS2P46, RPS3AP25, RPS3AP26, RPS3AP46,
RPS3AP5, RPS4X, RPS4XP1, RPS4XP23, RPS6, RPSAP48, RPSAP61, SAMD11, SCYL3, SDC3, SESN2, SHOX, SLC10A5, SLC25A48, SLC2A4, SLC60A2P1, SNX5P1, SPATA17, SPATA4, STING1, SULT1A1, THEMIS, TIMM50, TLX1, TMED1,
TNFSF13B, TOE1, TRIM41, TSC22D3, TTC28, TTC39C, UBBP3, UBTFL9, USP6NL, VDAC1P8, Z97634.3, ZBED3, ZC3H18, ZNF414, ZNF503, ZNF558, ZNF574, ZNF598, ZNF688, ZNF70, ZNF703, ZNF707, ZNF768, ZNHIT1
